GO2000463 positive regulation of excitatory postsynaptic membrane potential
Mus musculus, miEAA, miRWalk GO mature

microRNAs (21):
- mmu-miR-136-5p
- mmu-miR-149-5p
- mmu-miR-15a-5p
- mmu-miR-17-5p
- mmu-miR-18a-5p
- mmu-miR-19b-3p
- mmu-miR-205-5p
- mmu-miR-20a-5p
- mmu-miR-214-3p
- mmu-miR-216a-5p
- mmu-miR-217-5p
- mmu-miR-21a-5p
- mmu-miR-24-3p
- mmu-miR-30e-5p
- mmu-miR-324-3p
- mmu-miR-340-5p
- mmu-miR-34b-5p
- mmu-miR-486a-5p
- mmu-miR-758-3p
- mmu-miR-7b-5p
- mmu-miR-9-5p
